microRNA set: ROCK2
Species: Homo sapiens
Database: miEAA, miRTarBase mature

microRNAs (32):
- hsa-miR-200b-3p
- hsa-miR-135a-5p
- hsa-miR-30e-5p
- hsa-miR-138-5p
- hsa-miR-515-5p
- hsa-miR-519e-5p
- hsa-miR-625-3p
- hsa-miR-1277-5p
- hsa-miR-30b-5p
- hsa-miR-30c-5p
- hsa-miR-511-3p
- hsa-miR-4789-5p
- hsa-miR-411-3p
- hsa-miR-139-5p
- hsa-miR-200c-3p
- hsa-miR-30a-5p
- hsa-miR-4495
- hsa-miR-190a-3p
- hsa-miR-574-5p
- hsa-miR-142-3p
- hsa-miR-380-3p
- hsa-miR-124-3p
- hsa-miR-379-3p
- hsa-miR-6867-5p
- hsa-miR-4455
- hsa-miR-5695
- hsa-miR-519d-5p
- hsa-miR-203a-3p
- hsa-miR-144-5p
- hsa-miR-5011-5p
- hsa-miR-5007-3p
- hsa-miR-30d-5p
